Organism: Danio rerio
Source: ZFIN single-gene phenotypes, by affected structure or process
Aspect: biological process

Genes whose perturbation gives this phenotype (2):
- lef1 (lymphoid enhancer binding factor 1): (disrupted) WT + MO1-lef1 ZDB-PUB-051019-12
- nrarpa (NOTCH regulated ankyrin repeat protein a): (disrupted) WT + MO1-nrarpa ZDB-PUB-051019-12

Further genes annotated to more specific terms (36):
atp6v0ca atp6v0d1 bloc1s1 bnc2 cdh11 cdh2 crb2a csf1ra ednrba foxd3 hdac1 hipk2 jam3b leo1 lnd ltk mitfa pals1a pax3a pdhb prkci sdc4 sf3b1 sltn smarce1
snord118a tdo tfap2a trpm7 tshr ubxn4 unm_tc218 unm_ti201 unm_to253 zic2a zic2b

Phenotype: pigment cell differentiation
The process in which a relatively unspecialized cell acquires the specialized features of a pigmented cell, such as a melanocyte.
Identifier: GO:0050931
Synonyms: chromatophore differentiation; pigmented cell differentiation
Parent terms: is a cell differentiation; part of developmental pigmentation
Child terms with annotated genes: melanocyte differentiation (25); pigment granule maturation (1); iridophore differentiation (4); xanthophore differentiation (7); pigment cell development (4)
